PMC5832558 F1
Homo sapiens, Enrichr library PFOCR Pathways 2023

Study: PMC5832558
Set type: genes read from a pathway figure of a published paper
Resource: https://pfocr.wikipathways.org/

Genes (21):
ACO1, ACO2, CS, FH, FLNB, IDH1, IDH2, IDH3A, IDH3B, IDH3G, MDH1, MDH2, OGDH, OGDHL, SDHA, SDHB, SDHC, SDHD, SUCLA2, SUCLG1, SUCLG2
